Hypospadias
Homo sapiens, Enrichr library GeDiPNet 2023

Set type: genes associated with a disease
Resource: http://gedipnet.bicnirrh.res.in/

Genes (275):
ABL1, ACTA1, ADK, ALG12, APC2, AR, ARCN1, ARID1B, ARVCF, ARX, ATF3, ATPAF2, ATR, ATRX, B3GLCT, B9D2, BCOR, BRAF, BRCA1, BRCA2, BRIP1, BUB1B, CCDC22, CCDC26, CCDC59,
CCDC8, CCDST, CDC42, CDC45, CDC6, CDCA7, CDH11, CDKN1C, CDT1, CHRNG, CILK1, COG1, COL3A1, COLEC10, COMT, COX7B, CPLX1, CREBBP, CSPP1, CTBP1, CUL4B, CUL7, CYB5A, CYP17A1, CYP21A2,
DACT1, DCHS1, DENND2B, DGKK, DHCR7, DHH, DKC1, DLL3, DMRT3, DNAH6, DNAJC19, DVL1, DVL3, DYNC2LI1, EEFSEC, EFNB1, EHMT1, EP300, ERCC4, ERMARD, ESCO2, EVC, EVC2, EXOC3, FANCA,
FANCB, FANCC, FANCD2, FANCE, FANCF, FANCG, FANCI, FANCL, FANCM, FAT4, FBXL4, FGFR1, FGFRL1, FIG4, FLG, FLNA, FOXC1, FRAS1, FREM2, FZD2, GABRD, GATA4, GATAD2B, GLI1, GLI3,
GMNN, GP1BB, GPC3, GPC4, GREM1, GRIP1, H19, HAAO, HBA1, HBA2, HCCS, HDAC8, HES7, HHIP, HIRA, HNF1B, HNF4A, HOXA-AS2, HOXA13, HOXA3, HOXA4, HOXD13, HSD3B2, HUWE1, HYLS1,
IGF2, JMJD1C, KCNAB2, KCNMA1, KCNMA1-AS1, KDM5B, KDM6A, KIAA0586, KIF7, KIFBP, KLHL40, KLHL41, KMT2A, KMT2D, KRAS, LETM1, LFNG, LIG4, LMNA, LMOD3, MAD2L2, MAMLD1, MAP3K1, MAPRE2, MCTP2,
MECP2, MED12, MED25, MESP2, MID1, MKKS, MNX1, MTM1, MTOR, MYMK, NAA10, NDUFB11, NEB, NELFA, NIPBL, NKX2-1, NOTCH2, NR0B1, NR5A1, NSD1, NSD2, NSUN2, OBSL1, OGT, ORC1,
ORC4, ORC6, PALB2, PAX6, PCNT, PDE4D, PEX1, PEX10, PEX11B, PEX12, PEX13, PEX14, PEX16, PEX19, PEX2, PEX26, PEX3, PEX5, PEX6, PHACTR2, PIEZO2, PIGN, PITX2, POLE, POLR3A,
POR, PQBP1, PRDM16, PRKAR1A, PSPH, PTDSS1, PTPN11, RAC1, RAD21, RAD51, RAD51C, RAF1, RAP1A, RAP1B, RBBP8, RERE, RFWD3, RIPPLY2, RLIM, RPL10, RPL35A, RREB1, RSPO1, RTTN, SALL1,
SAMD9, SEC24C, SETBP1, SETD2, SETD5, SIN3A, SIX6, SKI, SLX4, SMAD4, SMC1A, SMC3, SMS, SOX2, SOX9, SPECC1L, SRD5A2, SRY, SSR4, STAR, SUFU, TAPT1, TAX1BP1, TBX1, TBX22,
TFAP2A, TMEM70, TMEM94, TP63, TTC8, TUBB, UBA1, UBE2A, UBE2T, UBR1, UFD1, VAC14, VAMP7, WASHC5, WDR35, WHCR, WNT4, WNT5A, WNT7A, WT1, WWOX, XRCC2, ZFHX3, ZFPM2, ZMPSTE24
